# brain compression

Organism: Saccharomyces cerevisiae S288C
Source: Alliance of Genome Resources disease annotations
Evidence codes: IEA electronic annotation

A brain disease that is characterized by pressure on the intracranial tissues by an effusion of blood or cerebrospinal fluid, an abscess, a neoplasm, a depressed fracture of the skull, or edema of the brain.

Associated genes (1):
- COF1 (cofilin): marker via orthology, IEA based on CFL1 (Hsa)

Identifier: DOID:11457
Parent terms: is a Brain Injuries; is a Anatomical Pathological Conditions; is a brain disease
